GO term: chondroitin 6-sulfotransferase activity
Species: Danio rerio
Database: Gene Ontology annotations
Description: Catalysis of the reaction: 3'-phosphoadenosine 5'-phosphosulfate + chondroitin = adenosine 3',5'-bisphosphate + chondroitin 6'-sulfate.
Identifier: GO:0008459
Synonyms: chondroitin 6-sulphotransferase activity
Parent terms: is a chondroitin sulfotransferase activity
Aspect: molecular function
Evidence codes: IBA biological aspect of ancestor; IEA electronic annotation

Genes annotated directly (2):
- chst3a (carbohydrate sulfotransferase 3a): enables, IEA; IBA
- chst7 (carbohydrate sulfotransferase 7): enables, IBA
